microRNA set: mir-3064
Species: Rattus norvegicus
Database: miEAA, miRBase Family precursor

microRNAs (1):
- rno-mir-3064
